# P04375 5HT3 type receptor mediated signaling pathway

Organism: Homo sapiens
Source: miEAA, miRWalk Pathways mature

microRNAs (15):
hsa-let-7b-5p, hsa-miR-124-3p, hsa-miR-155-5p, hsa-miR-16-5p, hsa-miR-193b-3p, hsa-miR-19b-3p, hsa-miR-30a-5p, hsa-miR-335-5p, hsa-miR-34a-5p, hsa-miR-375-3p, hsa-miR-505-3p, hsa-miR-7-5p, hsa-miR-9-5p, hsa-miR-92a-3p, hsa-miR-98-5p
